Organism: Homo sapiens
Source: DISEASES (Jensen lab), knowledge channel; confidence from 1 to 5

Genes annotated directly (2):
- CNBP (CCHC-type zinc finger nucleic acid binding protein): confidence 5, MedlinePlus
- DMPK (DM1 protein kinase): confidence 5, MedlinePlus

Term: myotonic dystrophy type 1
A myotonic disease that is characterized by progressive muscle wasting and weakness affecting the distal skeletal and smooth muscles of lower legs, hands, neck, and face along with myotonia and cataracts and has material basis in the autosomal dominant inheritance of the DMPK gene containing an expansion of a CTG trinucleotide repeat in the non-coding region.
Identifier: DOID:11722
Synonyms: congenital myotonic dystrophies; congenital myotonic dystrophy; DM; DM1; dystrophia myotonica; dystrophia myotonica 1
Parent terms: is a myotonic disease; is a Nervous System Heredodegenerative Disorders
